Cell type: Glial cell, Soft palate
Species: Mus musculus
Database: CellMarker 2.0
Cell Ontology: CL:0000125
Papers: Runx2-Twist1 interaction coordinates cranial neural crest guidance of soft palate myogenesis. eLife 2021 (PMID 33482080)
Tissue: Soft palate
Condition: normal

Marker genes (2):
- Plp1 (proteolipid protein (myelin) 1): experiment (PMID 33482080)
- Sox10 (SRY (sex determining region Y)-box 10): experiment (PMID 33482080)
